Organism: Mus musculus
Source: Alliance of Genome Resources disease annotations
Evidence codes: IEA electronic annotation

Associated genes (1):
- Pitpnm3 (PITPNM family member 3): implicated via orthology, IEA based on PITPNM3 (Hsa)

Disease: cone-rod dystrophy 5
A cone-rod dystrophy that has material basis in mutation in the PITPNM3 gene in chromosome region 17p13.2-p13.1.
Identifier: DOID:0111010
Synonyms: CORD5; PITPNM3-related condition
Parent terms: is a cone-rod dystrophy
